MLL1 complex
Sus scrofa, Gene Ontology annotations

A protein complex that can methylate lysine-4 of histone H3. MLL1/MLL is the catalytic methyltransferase subunit, and the complex also contains the core components ASH2L, HCFC1/HCF1 WDR5 and RBBP5.

Identifier: GO:0071339
Parent terms: is a MLL1/2 complex
Aspect: cellular component
Evidence codes: IBA biological aspect of ancestor; IEA electronic annotation

Genes annotated directly (4):
- MGA (MAX dimerization protein MGA): part of, IEA; IBA
- BACC1 (BPTF associated chromatin complex component 1): part of, IBA; IEA
- TEX10 (testis expressed 10): part of, IBA
- PHF20 (PHD finger protein 20): part of, IBA; IEA

Genes annotated directly: part of, IEA (19):
- TAF7 (TATA-box binding protein associated factor 7)
- HCFC2 (host cell factor C2)
- ASH2L (ASH2 like, histone lysine methyltransferase complex subunit)
- DPY30 (dpy-30 histone methyltransferase complex regulatory subunit)
- MCRS1 (microspherule protein 1)
- SENP3 (SUMO specific peptidase 3)
- HCFC1 (host cell factor C1)
- PRPF31 (pre-mRNA processing factor 31)
- LAS1L (LAS1 like ribosome biogenesis factor)
- TAF4 (TATA-box binding protein associated factor 4)
- CHD8 (chromodomain helicase DNA binding protein 8)
- MEN1 (menin 1)
- KANSL1 (KAT8 regulatory NSL complex subunit 1)
- E2F6 (E2F transcription factor 6)
- RBBP5 (RB binding protein 5, histone lysine methyltransferase complex subunit)
- KMT2A (lysine methyltransferase 2A)
- PELP1 (proline, glutamate and leucine rich protein 1)
- INO80C (INO80 complex subunit C)
- TAF9 (TATA-box binding protein associated factor 9)
